# carbohydrate:monoatomic cation symporter activity

Organism: Escherichia coli K-12
Source: Gene Ontology annotations
Aspect: molecular function
Evidence codes: IDA direct assay

Enables the transfer of a solute or solutes from one side of a membrane to the other according to the reaction: sugar(out) + cation(out) = sugar(in) + cation(in).

Genes annotated directly (1):
- gntU (low-affinity gluconate transporter): enables, IDA PMID:8655507

Further genes annotated to more specific terms (16):
dgoT, fruA, frvB, frwC, fucP, galP, gntP, hcaT, kdgT, lacY, melB, mngA, setA, setB, setC, xylE

Identifier: GO:0005402
Synonyms: cation/sugar symporter activity; cation:sugar symporter activity
Parent terms: is a carbohydrate transmembrane transporter activity; is a solute:monoatomic cation symporter activity
Child terms with annotated genes: carbohydrate:proton symporter activity (15); glycoside-pentoside-hexuronide:cation symporter activity (1); melibiose:monoatomic cation symporter activity (1)
